# cell proliferation in external granule layer (GO:0021924)

Organism: Mus musculus
Source: miEAA, GO Annotations indirect mature

microRNAs (11):
mmu-miR-126a-5p mmu-miR-17-5p mmu-miR-1912-3p mmu-miR-210-3p mmu-miR-344d-3p mmu-miR-344e-3p mmu-miR-410-3p mmu-miR-425-5p mmu-miR-669a-3-3p mmu-miR-669a-3p mmu-miR-669o-3p
